CTC-529P8.1
Homo sapiens, miEAA, NPInter mature

microRNAs (2):
hsa-miR-27b-3p, hsa-miR-342-3p
